# Stem cell, Prostate, Prostate Cancer

Organism: Mus musculus
Source: CellMarker 2.0
Tissue: Prostate
Condition: Prostate Cancer

Marker genes (4):
- Klf4 (Kruppel-like transcription factor 4 (gut)): experiment (PMID 34934057)
- Pou5f1 (POU domain, class 5, transcription factor 1): reported as Oct4; experiment (PMID 34934057)
- Nol3 (nucleolar protein 3 (apoptosis repressor with CARD domain)): reported as MYC; experiment (PMID 34934057)
- Prom1 (prominin 1): reported as CD133; review (PMID 32754274)

Cell Ontology: CL:0000034
Papers: Stem cell programs in cancer initiation, progression, and therapy resistance. Theranostics 2020 (PMID 32754274) | The long noncoding RNA H19 regulates tumor plasticity in neuroendocrine prostate cancer. Nature communications 2021 (PMID 34934057)
